Organism: Homo sapiens
Source: Gene Ontology annotations
Aspect: biological process
Evidence codes: IBA biological aspect of ancestor; IDA direct assay; IMP mutant phenotype

Genes annotated directly (5):
- ADAM8 (ADAM metallopeptidase domain 8): involved in, IBA
- LYVE1 (lymphatic vessel endothelial hyaluronan receptor 1): involved in, IDA PMID:26823460
- THY1 (Thy-1 cell surface antigen): involved in, IDA (occurs in endothelial cell of vascular tree; occurs in mature eosinophil) PMID:15004192
- PLVAP (plasmalemma vesicle associated protein): involved in, IMP PMID:19420356; IBA
- ICAM1 (intercellular adhesion molecule 1): involved in, IMP PMID:12902516

Further genes annotated to more specific terms (10):
AGER, CCR2, CD47, CD99, FADD, JAM3, MDK, PDGFD, RIPOR2, XG

GO term: positive regulation of cellular extravasation
Any process that activates or increases the frequency, rate, or extent of cellular extravasation.
Identifier: GO:0002693
Synonyms: up regulation of cellular extravasation; up-regulation of cellular extravasation; upregulation of cellular extravasation
Parent terms: is a positive regulation of leukocyte migration; is a regulation of cellular extravasation
Regulates: positively regulates cellular extravasation
Child terms with annotated genes: positive regulation of neutrophil extravasation (5); positive regulation of T cell extravasation (2); positive regulation of monocyte extravasation (5)
